# SLC10A7

Organism: Homo sapiens
Source: Enrichr library BioPlex 2017
Set type: proteins that physically interact with the named protein or belong to its complex
Resource: http://bioplex.hms.harvard.edu/

Genes (11):
MME, ECPAS, IQCF1, EIF2B2, APOB, ATP6V0D1, PCDHA4, DPY19L4, TOR1AIP2, CD79A, ISLR
